microRNA set: LEPREL2
Species: Homo sapiens
Database: miEAA, NPInter mature

microRNAs (10):
hsa-miR-1224-3p, hsa-miR-134-5p, hsa-miR-184, hsa-miR-28-3p, hsa-miR-296-3p, hsa-miR-299-3p, hsa-miR-423-5p, hsa-miR-493-5p, hsa-miR-6893-3p, hsa-miR-708-3p
